# leptin receptor activity (GO:0038021)

Organism: Homo sapiens
Source: miEAA, GO Annotations indirect mature

microRNAs (3):
- hsa-miR-877-5p
- hsa-miR-200c-3p
- hsa-miR-335-5p
